Gene list: Abnormal Cerebellar Granule Cell Morphology MP:0004098
Species: Mus musculus
Database: Enrichr library MGI Mammalian Phenotype Level 4 2024
Set type: genes associated with a phenotype
Resource: http://www.informatics.jax.org/

Genes (25):
Plxnb2, Nfib, Htra2, Rora, Atm, Astn1, Tubb4a, Sorcs2, Nfia, Hivep2, Clcc1, Cstb, Atp2b2, Cntn1, Nr1d1, Gm2a, Pdyn, Afg3l2, Kcnj6, Usp14, Pax6, Kndc1, Lgi1, Psap, Aifm1
